KIAA0930 (Homo sapiens): relations recorded in curated interaction databases

KIAA0930 interacts with AGTR1 (IntAct/BioGRID) [PMID 28298427]; APP (BioGRID) [PMID 21832049]; ATG7 (IntAct/BioGRID) [PMID 26186194, 28514442, 33961781]; CBY1 (IntAct/BioGRID) [PMID 27173435]; CDK5RAP1 (IntAct/BioGRID) [PMID 28514442, 33961781]; CEP44 (IntAct/BioGRID) [PMID 32296183]; FRYL (IntAct/BioGRID) [PMID 26186194, 28514442]; ITGB3BP (IntAct/BioGRID) [PMID 32296183]; KIF14 (BioGRID) [PMID 31586073]; KLHL11 (IntAct/BioGRID) [PMID 26186194, 28514442, 33961781]; PEF1 (IntAct/BioGRID) [PMID 26186194, 28514442, 33961781]; RAB3IP (IntAct/BioGRID) [PMID 27173435]; SFN (IntAct/BioGRID) [PMID 15778465, 26186194, 28514442, 33961781, 36931259]; SIRT2 (IntAct/BioGRID) [PMID 28514442, 33961781]; SNCAIP (BioGRID) [PMID 33961781]; SNX27 (BioGRID) [PMID 34315543]; SRSF2 (BioGRID) [PMID 33961781]; TOP3B (BioGRID) [PMID 35748872]; USP11 (IntAct/BioGRID) [PMID 19615732, 33567341]; WRN (IntAct/BioGRID) [PMID 26186194, 28514442, 33961781]; YWHAB (IntAct/BioGRID/HPRD) [PMID 15324660, 17353931, 24255178, 26186194, 28514442, 33961781 and 2 more]; YWHAE (IntAct/BioGRID) [PMID 19608861, 26186194, 28514442, 33961781, 35271311, 36931259]; YWHAG (IntAct/BioGRID/HPRD) [PMID 15324660, 17353931, 26186194, 28514442, 33961781, 35271311 and 1 more]; YWHAH (IntAct/BioGRID) [PMID 26186194, 28514442, 33961781, 36931259]; YWHAQ (IntAct/BioGRID) [PMID 17353931, 26186194, 28514442, 33961781, 36931259].
KIAA0930 interacts with YWHAZ (IntAct/BioGRID/HPRD) [PMID 15324660, 17353931, 26186194, 28514442, 33961781, 35271311].